# CCM2

Organism: Homo sapiens
Source: miEAA, NPInter mature

microRNAs (28):
hsa-miR-103a-2-5p hsa-miR-1248 hsa-miR-130a-3p hsa-miR-1323 hsa-miR-146a-3p hsa-miR-19a-3p hsa-miR-19b-1-5p hsa-miR-23a-3p hsa-miR-23b-3p hsa-miR-25-3p hsa-miR-3138 hsa-miR-32-3p hsa-miR-338-3p hsa-miR-363-3p hsa-miR-367-3p hsa-miR-4251 hsa-miR-4329 hsa-miR-493-3p hsa-miR-545-3p hsa-miR-548a-3p hsa-miR-548e-3p hsa-miR-548f-3p hsa-miR-548o-3p hsa-miR-593-3p hsa-miR-888-3p
hsa-miR-92a-1-5p hsa-miR-92b-3p hsa-miR-96-3p
